# P0CG00

Organism: Homo sapiens
Source: GTRD 20.06
Method: at least one ChIP-seq meta-cluster of the factor in the promoter, -1000 to +100 bp from the transcription start site

Bound genes (1673):
CNN1, DRAM1, AC089999.2, ARID1B, NOP9, BEAN1, UBE4A, RBM27, C2orf42, DDX23, DNAJC8, PANK3, PC, NUP188, LRIG3, RNVU1-21, TSACC, PTMA, MARK4, MED15, GH2, RN7SL2, ENSG00000257564, ENSG00000132832, LOC124900559,
GTF2IP12, ENSG00000279409, NOL4L-DT, MADCAM1, ENSG00000115239, UNC79, CALM1, DZANK1, AC016586.1, TULP3, TMEM9, MIR5093, YPEL5, CTDP1-DT, NSG2, RERG, MAN2A1, YBX3, ATP6V0D1-DT, TCEA2, ATG14, METTL15, CENPF, PAFAH2, C1D,
FADS1, MMP2, MYLK3, LOXL1, AL023803.3, SRA1, NDUFA10, EPS8L1, TRMT2A, DHX35, NOL10, NFYC, LINC01270, PGPEP1, ACTN1-DT, TPP1, POM121, CAPN2, CCDC78, PIGG, IDH3B, RAD9A, MIR181A2HG, MDH1, NICOL1,
ANG, GARS1, BCL10, AL035427.1, PNKD, CSTB, AC016738.1, RPL6, PSMB3, TRAK1, TRAF4, RBM42, STN1, LAMP1, SLC9A6, ZNF585B, PRH1, ABCB9, WDHD1, MIR1289-1, EPN1, UBAC1, COMMD8, CCDC86, C19orf44,
GPAM, DDX59, ENSG00000204709, ENSG00000227036, ENTPD3-AS1, CCDC9, MRPS18B, MAPKAPK5-AS1, ATXN2, MAGOH, URAHP, RPS8, G6PC3, OAZ3, RPS6KB2, INPP5B, NLN, ENSG00000225511, BTBD7, STX18-AS1, TMEM259, LINC01260, AC005379.1, CHAMP1, DBI,
PPP4R3A, STMN1, TOM1, RGS9, AC067930.1, SUPV3L1, TUBA1C, UROD, DNPH1, ATXN2-AS, EIF4G2, SRM, ENSG00000283659, RAD23A, CCDC77, DENND6A, REV1, FRG1HP, SNORA21, DUSP10, CDC73, RNF185, BABAM2, NELFB, RNA5SP146,
CEP76, CENPW, POLR3E, BCL2L2, ZBED6, SAFB, KIAA1143, TRAPPC3, NDOR1, PRMT3, SSU72, ZNF767P, CSRNP2, LAX1, STAT1, ENSG00000205464, AC008572.1, KPNB1, TNS4, CEP152, LOC105372295, POP4, CLN3, CSRNP1, DVL2,
ENSG00000260778, DPM2, MAST3, LOC124902280, TRAK2, PKD2L2, OGT, FGFR2, SHF, TRAF7, ATP6V1H, PIDD1, ABCA7, CDK5RAP2, GFI1B, HECTD3, DCTN6, DYM, ENSG00000258957, TEDC2, RETREG2, ZFYVE1, HEXA, PROSER2-AS1, ENSG00000259171,
ZC3H6, AC025752.1, LINC02028, HMOX1, ZFYVE26, ENSG00000228293, PYCR2, GSPT1, CUL3, TSSC4, ENSG00000261832, NPHP1, PPP1R7, FERRY3, NDUFA3, SECISBP2, GPRIN1, RNVU1-6, B3GALT9, H2BC5, ENSG00000144455, PSMD1, KLHL42, AC080013.5, VRK3,
GOLGA5, AC005342.1, FOXO3, FBXO15, BRWD1, EHMT2, CEP250, MIR1249, AC009133.4, ENSG00000258924, AC079610.1, NDUFAF5, RCAN1, AMDHD2, ZAR1L, APIP, RNASE11, COX7C, ADPGK, MYH9, RANBP2, ILF2, WIZ, REXO1, GCLC,
PRMT5-DT, NUP155, TSLIG2, AC093459.1, SF3B6, AC015795.1, RPL23, CDK8, WWP2, KLF7, AUP1, MEGF9, GPANK1, CIDECP1, EMC1-AS1, AMN, XPO4, TBC1D19, DYRK1A, ZSWIM6, LPP-AS2, B4GAT1-DT, AIDA, FAM174C, UQCR11,
ATG4B, IPO11, METTL25, PPIAP44, ENSG00000255517, HAGH, HDLBP, ENSG00000279901, CSRP1, SLC38A6, NDUFV1-DT, ERCC1, TRMT61B, PHYHD1, SLC35B2, TBX6, TRAP1, NCOA7, ITGA7, VPS37C, TIPE1, TKT, GADD45A, KSR1, SCN4B,
LINC02532, MELTF, ADGRB2, KLRK1, TIGD1, H2AC17, THRAP3, RNU4-2, GUSBP1, ALG5, RNASEK, CASTOR3P, TSC1, LRRC41, FBXW2, EIF3D, HSPBAP1, PLIN4, VPS50, ORC3, TRIM32, AKIRIN2, HDAC4, RN7SL3, DUS4L,
AASDH, SET, BCL2L2-PABPN1, SSNA1, ATXN1L, SLC25A4, H3C12, AC108134.2, AC010776.3, DCTN1, ATP6V0E1, AC090844.2, COX7A2L, PPP1R37, ENSG00000273345, CDC42BPG, CCNG2, WASHC2C, MIR4273, ENSG00000261884, XRN2, DYNC1LI2, KLHL22, GAMT, DHRS1,
AL731566.2, ZNF507, COMMD1, GPRASP3, AC010761.2, FAM114A2, GORAB, RHEBL1, ENSG00000264187, ENSG00000258017, RABL2B, HJV, ZNF687-AS1, MED23, ISLR2, ENSG00000233396, FXYD5, HRCT1, NAGPA, PSME3IP1, AC008735.2, NUBPL, LINC00620, LDAH, LMNB1-DT,
ENSG00000260233, TMBIM4, METTL14-DT, LACTB2, ENSG00000245958, KAT5, LRRC40, GID4, GLOD4, ATG4C, DPPA3P6, THAP4, COPS8, IRGQ, FASTKD5, RANBP10, ACTR1B, CCDC43, PURPL, USP15, ELOB, AC092720.1, UBE2Q1, EIF2B1, PDSS2,
ENSG00000273249, WDR47, LRRC37A3, ENSG00000262879, CWC25, TSR3, VPS4B, SIRT1, KCNK1, EXOSC3, SYNRG, HDAC5, NME1-NME2, H2AX, SSR4P1, NUCB1, ENSG00000253897, ZBED5-AS1, TRAPPC2L, CALCOCO1, UQCC4, CTIF, AC245041.2, LMBR1, ERLIN2,
COL17A1, DBP, RAB5B, TMEM115, SURF6, ADARB1, COMMD4, ALDH3B1, PLAC9P1, AMD1, MRRF, PANK4, ZNF133, PDIA5, MIR4727, PTPRE, AHCY, POMT2, TDG, ENSG00000261242, SHARPIN, H1-0, GABARAP, UBA52, WDR11-DT,
EMC1, WASHC5, RELB, TFCP2L1, TJP3, ZDHHC24, SDHAP1, DNTTIP1, MIR548AW, EXD2, BAZ1B, OR2B2, KDM6B, C2, NUP85, PDHX, PIM3, GTPBP2, KDM5C, FRMD6, PPP6R3, KCTD21, POLR3F, PHLDA3, RPL23AP82,
ALG1, MAGOHB, ENSG00000224311, SHFL, POLDIP2, RPS6KA5, NSMCE4A, CLCN6, TMEM232, PIAS4, SPRYD4, PAN2, ANKRD12, TPR, NDUFA7, ENSG00000281311, TBC1D22A, MARVELD2, COL6A3, LILRB3, DMGDH, DYNC1LI2-DT, AC147067.2, ZNF554, DDX51,
OTUB1, HIP1R, IPO13, RNU4ATAC, ENSG00000272921, ZDHHC4, GALT, CCT4, CALR3, ZSCAN25, HEXA-AS1, MED29, RCE1, AFF4-DT, SPACA9, ACTN1, SNHG25, NET1, LINC00452, TAF11, RPL23AP7, AC073508.3, WASHC2FP, ENSG00000256861, EGLN2,
LINC00578, SYMPK, LINC00200, NDUFV2-AS1, ZFTRAF1, NME1, NAF1, TPT1, AL008635.1, EIF2B4, RIN2, MIR1285-1, RBP5, PLTP, GLDC, DHDDS, LOC124903629, RAB21, NSMCE2, GPALPP1, ARHGAP27, COMMD3-BMI1, PHLDB3, EMC4, CLHC1,
FAM149B1, ADAMTSL5, AJ003147.1, ATE1, GNPTG, TPM1, ENSG00000223653, RPS28, GALNT3, LOC101927164, CHD6, ENSG00000255568, RPS12, RLF, ENSG00000258728, RRP15, DENND6A-DT, MIR3181, HAGHL, SLC35F5, PEMT, ENSG00000223478, CHN2, FBXO31, NDC1,
ADAMTS17, ZC3H3, C2orf76, ECHDC2, POLR2E, SEPTIN9-DT, NUFIP1, LAMC3, REPIN1, MAX, ENSG00000235084, KIF15, BRPF1, CCT3, BPTF, MRPL36, ACOX3, UBOX5, RAD17, STT3A, PLAG1, ENSG00000256966, BLOC1S1, ENSG00000263020, AKAP3,
SEPTIN9, COQ5, RARS2, SPTLC1, MDM2, COPS8-DT, ENSG00000261431, VMA12, AGBL5-AS1, CAPN1, C1GALT1C1L, CLSTN3, AC242426.3, ZBED5, CMBL, RPA1, ERBIN, GALNS, RHBDL1, ACTL6A, CFAP410, TELO2, CCDC107, FMC1, PDLIM1,
SNORA50C, ARRDC3-AS1, ENSG00000267059, TNPO2, AL732314.6, COMMD3, CFL1, RAB7A, SCFD1, RCOR1, LMNB1, C7orf25, ONECUT2, CTU1, ITFG2-AS1, TRAPPC6B, TBK1, RNF44, KMT5A, STPG3-AS1, IKZF3, UBFD1, SRC, FDXR, NELFE,
LOC124902769, FTO, LINC01962, CHMP4B, AC107294.3, AC008738.1, ENSG00000223635, RPGRIP1L, U2SURP-AS1, RILPL2, SLC7A6, CPVL, PITPNA, SNX17, ODR4, BEX3, SLC36A1, RFT1, DOLK, SOCS2, KIAA0930, DOHH, AC134349.1, PHACTR2, NDUFA9,
LOC124901355, C12orf43, NTHL1, AP005202.1, CYCS, ENSG00000283590, IL23A, TIGD6, CCDC194, LONP1, SYNPO, OXNAD1, PHF21B, NUP133, ENSG00000277171, LINC01623, CFAP418, B4GAT1, GTF2H3, SPPL3, RAB24, FRA10AC1, FYCO1, EXD3, C8orf44,
RWDD1, GOT1-DT, TMEM94, RABL2A, MIR4638, SYNJ2, ATR, CREBL2, ABT1, METTL13, SEMA6A, YBX1, RHBDF1, GAN, AL139099.4, H2BC17, CTNS, NCBP2, H3C10, ENSG00000280440, EIF5A2, AC025262.1, SAMD13, ENSG00000272677, GSTZ1,
AL360012.1, RTF2, KNL1, GDF15, NOC4L, PLAGL2, FRAT2, PSMD12, ZNF576, PHF12, PTPDC1, ST6GALNAC6, LATS2, LRP1, MCRIP2, GNPDA1, LNPK, C2orf92, SNORD46, TRCR1, CALR, ENSG00000250222, PSKH1, VTRNA1-1, POLR2K,
HNRNPD, PPP1R10, NMRK2, MGA, LRIG3-DT, LOC101929609, SUB1, COG5, ENSG00000247324, MDFI, MALSU1, ENSG00000250159, SCAI, FRG1-DT, GTPBP6, DPP9, ZNRD2, TUBA1B, SLC29A3, LRP3, CDK9, BRCA2, CREBRF, AP2B1, MR1,
EMC7, STMN3, MFAP3, MAD2L1BP, CDKN2C, ZNF594-DT, RPL31, ENSG00000272562, MRPL4, NUP153, TSNAXIP1, CHMP1A, CEP44, RPS7, TRAF3IP2-AS1, AP1G1, HSP90AA1, ARMC8, ENSG00000237301, MED17, AFF4, HPS3, TMEM116, SLC31A2, HDAC4-AS1,
CACTIN, RPL7L1, ENSG00000272195, PELP1, FEM1A, ENSG00000272994, RPL38, RNF138, DOCK7-DT, ZNF514, ATAD2, FAM222A, HPS1, PLIN3, RNASE4, IFT20, PRMT1, BOD1, INTS12, DCP2, GMFB, DNAAF19, TIMM21, BEAN1-AS1, SPNS1,
FAHD1, FBXL9P, ENSG00000271180, NDUFV1, ENSG00000105793, DOCK7, MAF1, LOC124900275, MIR4521, EXOSC8, GRK3-AS1, LOC107986277, PSMC3, NDUFB6, ZNF594, PPIL4, PPP1R13L, EHD2, ENPP2, RAPGEF1, ACTN2, CHCHD7, SLC50A1, MAPKAPK5, AP2S1,
AP4M1, CMTR1, SENP5, STX16-NPEPL1, SKIC2, NEK6, NSUN2, CPNE7, ORMDL3, CNNM3, RNMT, UQCRH, ENSG00000236146, PTCD1, TMCC2, HSPA6, BEX4, MAZ, EYA1, RERE, ATP6V1C1, ENSG00000283023, TRAPPC8, RPS27A, ENSG00000280003,
EYA2-AS1, PPRC1, GNA15-DT, RAB4B, MIPEP, METAP1D, SNRPD1, HLA-DPB1, GRK6, IER5, AC005523.1, ENSG00000272556, TRMT44, ACTR10, VGF, BTG2, MFF-DT, CWF19L1, CSNK2B, ING3, ZCCHC2, RPL26, ATG10, PHF7, CRISPLD2,
CSHL1, ENSG00000196295, KISS1R, PRR4, TBCK, SLC27A4, SETD1A, SNORD60, AC084082.1, TAGLN, TBL1XR1, LOC127814295, ACOT8, ZNF148, LOC375196, HIF1A-AS3, ATP6V0D1, AP5Z1, BAZ2A, PRRG2, TADA1, PGBD4, BTG2-DT, PMEL, DNAAF1,
DYNLT2, STRADA, PRMT5, COQ7, ATP6V1G1, FAM120AOS, GFUS, PACRGL, CLPTM1L, IFRD2, RAB11A, LCDR, ENSG00000244171, USP31, SRPK1, CEP15, SLC35B1, HTRA2, GGPS1, RNVU1-27, TTLL11, RPS29, SLC49A4, SMPD3, KIAA1671,
SYT8, CRK, ENSG00000237722, STAM, ZC3H11A, AC108097.1, NBEAL2, BCL9L, IGF2R, CLEC1A, ANKRD17-DT, GTF2IRD1P1, KIF16B, RPN1, KLHL12, MCU, AOPEP, PTPN11, ID2, WDR20, BSG, GOSR2, SMARCC2, NF2, TEAD4,
ENSG00000267751, PRPF39, COG4, ENSG00000281010, LINC02971, ENSG00000267321, ZNF292, ANKHD1, TRPM7, ENSG00000261067, G3BP1, RN7SL1, GTPBP3, MED13, U2SURP, NOSIP, HSDL1, UBE2B, PIGL, ST13, YWHAQ, SLC12A4, SIRAL1, DIMT1, ENSG00000263809,
RNVU1-28, ZFYVE16, QTRT2, H3-3B, AC051619.8, LINC01503, ILF3, EMC3, RAD51AP1, KMT2A, RBM15B, RNA5SP200, DFFA, PINX1, PCBP1-AS1, COTL1, PRELID1, ALMS1P1, FOXJ3, AL391069.3, TTBK2, PRPF39-DT, MIR4497, RANBP6, MCOLN1,
RN7SKP175, CCDC191, ENSG00000133961, ARID4B, STK25, OSBPL8, ASTN2, USF3, MPRIP, ERMARD, ENSG00000273269, UBR4, SNX29, BAX, HM13, VPS11, VASP, SEMA7A, BICRA-AS2, TIMM22, SLC61A1, MRPS5, WDR74, MIR378D2HG, TIA1,
PIP4P1, UBR5, ENSG00000215067, TOMM5, HMG20A, NUCKS1, LINC00652, ST6GALNAC2, EXTL1, SNORD104, MAP1LC3B, AC022098.4, HNRNPF, RAB11FIP5, NCOA6, RN7SL832P, KNSTRN, CTDP1, UBXN1, OSER1-DT, ZDHHC12, RBBP5, ENSG00000215154, WASHC2A, RNVU1-2A,
ACTN3, ENSG00000171570, PTPRG-AS1, ARHGAP12, PRH1-PRR4, BROX, CEP128, MIMS1, SCN8A, LST1, GSTCD, SPG21, ZNF473, SLC38A10, AC243585.2, FRG1, SRFBP1, LRRC8D, EML6, SMARCE1, SEPHS1, TMEM208, MRPS2, PNPLA6, WIPI1,
ENSG00000196605, MAHAC, ICAM1, SAFB2, ARRDC3, AK6, WDR55, AC242426.2, B3GNT5, TRPV4, RNASE7, EFCAB8, RMDN3, ENSG00000259060, HPS4, ENSG00000260729, TUBBP11, PGCKA1, RNU11, PTPRS, ERLEC1, ZNF23, FMC1-LUC7L2, TSFM, CLCN7,
SFSWAP, ENSG00000267282, SMAD3, FAF1, KDM3B, CALM2, RPTOR, WDPCP, VTRNA1-3, DLGAP2, PLIN2, SSU72-AS1, ZNF341-AS1, KDM4C, EDF1, ZNF26, ENSG00000258311, EIF4G1, KXD1, TSC2, ENSG00000229407, EXOSC7, PEX3, MALAT1, TFPT,
SNORD55, GNG7, LONP2, RPL18, DCP1B, SLC35F6, MED9, ARHGEF33, PRKCSH, ANP32A, REV3L, ENSG00000272931, KRT18, SPOCD1, FARS2, VPS37D, HMGB2, ZDHHC3, PCNX2, CYB5R4, NAT10, TULP4, DGLUCY, PDE4A, VCPIP1,
LINGO1, MIX23, CNOT7, GLYR1, CCDC125, COASY, ENSG00000231304, RMND1, AC245014.3, LOXL4, LASP1, SLC35A5, PRPF31, FLCN, SLC60A1, PMAIP1, STRADB, AP001437.1, FOXM1, RNF217, ENSG00000224157, CDKL3, SUCLG1, POLR1G, AL118558.3,
GPN2, ATP13A2, MAGOH-DT, TAF1B, THUMPD1, POGZ, AC245014.1, TXNRD2, PHF23, SOCS4, GDF5, PLB1, GADD45B, ARHGAP26, RDH13, RTEL1, CHMP1B, GBA1, CCDC59, KILH, AC092117.1, PIERCE1, SYTL1, PEPD, DYRK4,
RPS9, MAP3K12, TMEM147, PRRC2C, RNASEK-C17orf49, LOC101928053, ENSG00000224032, XRCC1, HNRNPM, RAD18, FAM162A, SRD5A1, DAB2IP, PPP1R12C, N4BP1, PLXND1, CTU2, PLXNA2, METTL26, CHMP6, PWP1, WDR11, DCPH1, XKR9, ENSG00000261348,
SNRNP35, ENSG00000256004, LYRM4, NELFA, STT3A-AS1, MIGA2, MRTO4, CENPA, SLC35B4, CCDC12, BNIP3L, HMGXB3, BAP1, TRMT5, ENSG00000212127, HAUS8, ATG3, TMEM203, ENSG00000253695, RNU6-8, CMAS, IST1, WDR43, PDLIM7, TMEM11-DT,
HEXD, GSK3A, ZNF140, ENSG00000253218, MFF, EIF1B, PTDSS2, MITD1, IKZF2, VDAC2, CLK3, BICRA, LGALS1, GNS, SEPTIN2, AP001025.1, MEMO1, SERF2, KDM5B, RNU2-27P, RCBTB1, DDX11L17, PDCD6IP, ST3GAL2, HUS1,
CFDP1, CCNL1, CDKN1A, AC211476.2, SDE2, ENSG00000255835, GRAMD2B, NEURL2, CCDC174, LINC02210-CRHR1, FXN, CSRP1-AS1, STAM-DT, DPH3, ENSG00000273654, CDCA3, CRPPA, NISCH, SCARB1, EARS2, FDX2, ZNF274, POLG-DT, TRIM41, SMASR,
HCFC2, AGBL5, AC008443.4, ENSG00000279879, RBM27-POU4F3, SCAMP3, ATP5MF-PTCD1, MLX, NCBP2AS2, ENSG00000272721, AC024267.6, LTA4H, C8orf33, ATP5MF, DCTN6-DT, GLT8D2, NLRX1, ENSG00000167807, SLC48A1, DHX40, UBQLN1, TOB1-AS1, CYLD, IQANK1, PARD3B,
ZNF687, PELP1-DT, RNF166, COQ7-DT, TSN, FAM21EP, BCAS3, PPEF1, ENSG00000111850, AC064801.1, VTI1B, SRSF11, SRRD, NEMF, RTEL1-TNFRSF6B, FAM193B, SEPTIN7P2, GPR137, TMEM147-AS1, SLC25A12, NTMT1, EIF2B2, KPNB1-DT, ENSG00000180385, STH,
KCTD5, MYCBPAP, H4C8, HNRNPAB, MED13L, RPUSD4, UTP15, MTHFSD, USP35, LVRN, COMMD9, VCPKMT, GATC, NFX1, CDS1, NDUFS4, AL022315.1, PLEKHG2, ACP5, RN7SK, MECR, ENSG00000232238, FAM228B, ZNF628, PSMB10,
KLC1, ENSG00000279140, ENSG00000257155, AC073896.4, RFC1, AP001062.2, GZF1, ANKRA2, CHD9NB, RNPS1, ATF4, KRT19, ENSG00000277602, SLC25A20, AP001267.4, MORF4L1, AAMP, ATF6, TCEANC2, KAT6A, PRPF3, SDAD1P1, HOXC13, ENSG00000258101, ENSG00000269859,
MED27, SHPK, SRCAP, LINC02846, ZNF383, ANKHD1-EIF4EBP3, TPM4, ILF3-DT, VPS37A, FMNL2, DEPDC1, MIR7845, FAM193A, SSBP3, ENPP3, STARD7, UBN1, ADAT2, AC112220.2, AL627171.1, ZNF775, ANGEL1, MIA3, ATF6-DT, ANKLE2,
EPS15, EFTUD2, MRM3, GORAB-AS1, SLC35E1, NCLN, ENSG00000262633, SNORA13, RNVU1-14, CTSA, DPP3, ENSG00000232675, ATXN3, MYO9B, H3-3A, ZNF839, AP000769.2, NDUFS7, SEC11C, ATG7, KANSL1, TAF9, ARMC9, CRACDL, PTPRF,
LOC100652758, CNPPD1, ENSG00000260404, SPHK2, CLASP1, GET4, ENSG00000227910, MRPL30, DEPP1, LNX2, UBE2D2, CDK20, WDR5, LMTK3, RHOF, ASXL1, DUS2, TERC, NME6, ENSG00000261886, ENSG00000264070, RBM18, BCAR3, USP48, TBL3,
C19orf47, INTS3, VAMP1, KLHL27, RGS5, ANKRD24, MRPL19, STK17B, SMYD4, SULF2, GOLPH3L, SNORD101, CHD8, DPF1, CDK4, RRAGC-DT, FOXA3, BICDL1, AC068473.5, TMEM59, FBXO8, CARD11, PURB, MCM7, PSMG2,
DDX59-AS1, AC092944.1, ESF1, WFDC3, NCF4, PPP2R3B, ENSG00000230098, UNG, SMCO4, ENSG00000182912, LOC100419806, WDR36, ARID3A, TBC1D20, AC012615.1, KDM6A, ENSG00000258325, PLIN5, ENSG00000269921, BDP1, PRKD2, PPP2R5E, RRAGC, DDA1, LINC02210,
MRPL34, ANKRD17, AIMP1, RPS23, NUP214, SLC2A3, PKN2, AC245052.1, ICE1, UNK, SLC38A7, UQCC6, ANAPC2, SBF2, MDN1, TAFA2, ATPAF2, HMG20B, ATF1, NDUFAF1, GATB, RPS27L, DSE, HPS5, DRG2,
POLG, STX18, TMEM39A, RBKS, STAM2, ECD, SH2D3A, NRBP1, ERP29, NUF2, PASK, ZNF721, SNHG19, IGSF9B, RHNO1, MIR3928, ENSG00000270024, RANBP1, MRPL9, WDTC1, MARCHF8, SWSAP1, PIPOX, ADAMTS6, UBQLN1-AS1,
SRRM5, C1orf35, NR2F1-AS1, SGO1, ENSG00000249540, ZNF268, PDP1, ANKHD1-DT, MFSD1, LINC02453, PLD3, SLC25A51, FLVCR2, PHLDB1, AC084125.1, METTL14, STOML2, ENSG00000167774, DPH7, ENSG00000170919, VPS33A, SF3B3, CLEC16A, DDX31, PAF1,
WDR81, XPNPEP3, ENSG00000260874, FAM187A, LINC02851, CTDSP1, TRIAP1, GGNBP2, CACYBP, FANCD2, NFKBIZ, SLC60A2-DT, ENSG00000132204, GSTA4, SMARCAL1, B4GALNT3, OSER1, MIR5087, STX16, ENSG00000186184, TMEM11, ARHGAP22, COG2, GNA11, MFN2,
EIF4H, NVL, MTHFR, GTF2H1, RXRA, LOC100421402, FOS, Telomerase-vert, TNFAIP1, ATP6V0B, TOMM40, ZNF2, EIF2B5, BIN2, ENSG00000262304, ENSG00000273352, ENSG00000267280, PI4KB, ZNF444, ETV6, TSPAN9, EDDM13, ZBTB35
